Organism: Homo sapiens
Source: ChEA3, ARCHS4 co-expression library
Content: the 300 genes whose expression follows the factor's most closely across public RNA-seq samples

Co-expressed genes (300):
CLDN7 SLC44A4 PRSS8 CLDN4 TJP3 SPINT1 TSPAN1 TMC4 FUT3 MUC20 FXYD3 SCNN1A PRSS22 TACSTD2 BICDL2 KLF5 ATP2C2 CLDN3 WFDC2 MYH14 ST14 B3GNT3 ST6GALNAC1 CGN NHSL3
EPCAM BAIAP2L1 MISP FAM3D MUC1 RAB25 EHF PLEKHS1 PRR15 RIPK4 KRT19 ERN2 CDH1 EPS8L2 F11R AGR3 SLPI SACK1E LSR MALL CDS1 RBM47 ATP8B1 TSPAN15 PRR15L
EPS8L3 SPINT2 LGALS4 TSPAN8 MYO5B MST1R NECTIN4 CDC42BPG MS4A8 FOXJ1 CYP4B1 JUP ANXA4 CXCL17 SDCBP2 RHPN2 CCDC17 AGR2 LLGL2 GALNT3 WDR38 TMEM54 ELMO3 CBLC SDC4
AQP3 SMIM22 ALDH3B1 CLDN23 RSPH1 PKP3 CDC50B GAS2L2 TMPRSS4 MUC13 LRRC46 CCDC78 SNTN ANXA11 S100P CFAP73 ARHGEF16 SCNN1B LDLRAD1 CD164L2 CDX1 BPIFB1 TFF3 GGT6 ALS2CL
B4GALNT3 PIGR CRB3 DNAI2 RAB11FIP1 TMPRSS2 TMEM45B CYP2F1 SERINC2 TEKT1 MUC4 CDHR3 EZR CAPS CFAP45 AP1M2 TMEM190 CTNND1 CAPN9 EFNA1 MYO1D UBXN10 CIBAR2 GPX2 CELSR1
LIPH CAPSL CDH17 ZMYND10 LRRC23 LRRC10B CDC42EP5 CLXN CAPN5 TPPP3 PLPP2 CCDC33 PLS1 CFAP157 CYP2B7P FAM216B TRIM31 ADGRF1 GPA33 TMEM184A HSD11B2 GCNT3 ITPKC CEACAM5 SPAG6
ERBB3 CLMN GPRC5A PLEKHA7 SPATA18 TM4SF1 DNAI1 CFAP65 PLXNB2 ODAD1 USH1C KRT20 ALDH3A1 CAPN8 VSIG2 DCDC2B CLIC6 SCGB3A1 SAXO2 SHROOM3 STOML3 CLDN1 ARHGEF5 MAL2 PRDX5
ANKRD66 MAPK15 TMEM125 PHGR1 EPS8L1 LRRC71 ESRP2 LCN2 ADH7 ADH1C DSG2 PLEKHG6 ROPN1L TRPV6 TNFRSF12A NXPE4 GRHL2 KIAA1217 ATP12A CFAP100 CIMAP3 DHRS9 TRPM4 TFCP2L1 KRT7
CCDC190 LGALS3BP BAIAP2L2 DRC1 PTPRH PPP1R16A GSTA1 TJP2 ANO9 STAP2 F2RL1 NWD1 IHH SPEF1 MSMB PTPRF MUC5AC CROCC2 TMEM265 SEMA4B CFB CYB561 TNFRSF21 FER1L6 CAPN1
RASSF7 KIAA1671 CHST9 CFAP126 TUBA4B PTK6 NET1 ESRP1 ZBTB7C PROM2 CHP2 EPHA2 ABCC3 DRC3 SCGB1A1 HKDC1 HNF4A BPIFA1 DUOX1 AQP5 KRT8 AOC1 GUCY2C TUBB4B RSPH4A
TRIM15 NHERF4 DUOX2 CRACR2B KRT18 DTHD1 DNAAF1 FAM3B KRT23 CNKSR1 ENTPD8 CMTM4 CLCA1 RAPGEFL1 EPB41L4B CEACAM1 CYP4F12 PCDH1 GIPC1 SSH3 GSTA2 DNAH3 MAP3K19 CLCA4 VWA1
GNA11 NR1D1 MVP ALDH1A3 ZC3H12A EVPL GPRC5C ZG16 APOBEC3B GOLM1 GMDS SACK1H CAST NXPE1 APOBEC4 CRACDL SELENBP1 KRT8P36 CEACAM6 EEIG1 DDR1 CFAP43 ALOX15 KRT8P8 AMN

Transcription factor: ELF3 (E74 like ETS transcription factor 3)
